# sperm-egg recognition

Organism: Sus scrofa
Source: Gene Ontology annotations
Aspect: biological process
Evidence codes: IBA biological aspect of ancestor; IEA electronic annotation; ISS sequence or structural similarity

The initial contact step made between the sperm plasma membrane and outer layer of the egg during fertilization.

Genes annotated directly (7):
- IZUMO1 (izumo sperm-oocyte fusion 1): involved in, IEA
- CD9 (CD9 molecule): involved in, ISS
- SPACA6: involved in, IEA
- IZUMO1R (IZUMO1 receptor, JUNO): involved in, IBA; IEA
- TMEM81 (transmembrane protein 81): involved in, IBA; IEA
- DCST1 (DC-STAMP domain containing 1): involved in, IEA
- FREY1 (Frey regulator of sperm-oocyte fusion 1): involved in, IBA; IEA

Further genes annotated to more specific terms (19):
ADAM32, ZPBP, A0A5G2QTR7, ALDOA, SPA17, ZP4, FER1L5, ADAM18, F1RJL7, A0A287AE08, ADAM3A, ZP2, ZPBP2, ZAN, LY6K, FETUB, ZP3, LOC100049687, LOC110256875

Identifier: GO:0035036
Parent terms: is a cell-cell recognition; part of single fertilization
Child terms with annotated genes: binding of sperm to zona pellucida (19)
